GO term: neuron projection maintenance
Species: Rattus norvegicus
Database: Gene Ontology annotations
Description: The organization process that preserves a neuron projection in a stable functional or structural state. A neuron projection is a prolongation or process extending from a nerve cell, e.g. an axon or dendrite.
Identifier: GO:1990535
Synonyms: neuron process maintenance; neuron protrusion maintenance; neuronal cell projection maintenance
Parent terms: is a neuron projection organization
Aspect: biological process
Evidence codes: IBA biological aspect of ancestor; IEA electronic annotation; IGI genetic interaction; IMP mutant phenotype; ISO sequence orthology; ISS sequence or structural similarity

Genes annotated directly (5):
- Abcd2 (ATP binding cassette subfamily D member 2): involved in, ISS; IEA; ISO
- Adcy10 (adenylate cyclase 10): involved in, IMP PMID:22649251
- Insr (insulin receptor): involved in, IGI with ComplexPortal:CPX-1134, UniProtKB:P01308 (occurs in hippocampal neuron) PMID:19188609
- Kifbp (kinesin family binding protein): involved in, IBA
- Nmnat3 (nicotinamide nucleotide adenylyltransferase 3): involved in, IEA

Genes annotated directly: involved in, ISO (5):
- Atp1a3 (ATPase Na+/K+ transporting subunit alpha 3)
- Abcd1 (ATP binding cassette subfamily D member 1)
- Dctn1 (dynactin subunit 1)
- Ins2 (insulin 2)
- Map1a (microtubule-associated protein 1A)

Genes annotated directly: involved in, IEA; ISO (4):
App, Ephb2, Prnp, Psen1
